microRNA set: actin filament organization
Species: Homo sapiens
Database: miEAA, miRPathDB GO Biological process mature

microRNAs (24):
hsa-miR-1-3p, hsa-miR-126-3p, hsa-miR-133b, hsa-miR-135a-5p, hsa-miR-145-5p, hsa-miR-146a-5p, hsa-miR-184, hsa-miR-18a-5p, hsa-miR-199a-5p, hsa-miR-200b-3p, hsa-miR-200c-3p, hsa-miR-206, hsa-miR-218-5p, hsa-miR-221-3p, hsa-miR-27a-3p, hsa-miR-30c-5p, hsa-miR-31-5p, hsa-miR-3615, hsa-miR-448, hsa-miR-5188, hsa-miR-625-3p, hsa-miR-663a, hsa-miR-6881-5p, hsa-miR-99b-3p
